Drugs and their targets in the Therapeutic Target Database (DSigDB)
Organism: Homo sapiens

butabarbital: antagonist of GABRA1; drug s of GABRA1
METHOHEXITAL: antagonist of GABRA1; drug s of GABRA1
secobarbital: antagonist of GABRA1; drug s of GABRA1
amobarbital: antagonist of GABRA1; drug s of GABRA1
NSC-73613: inhibitor of GABRA1
thiamylal: antagonist of GABRA1; drug s of GABRA1
nitrazepam: antagonist of GABRA1; drug s of GABRA1
primidone: antagonist of GABRA1; drug s of GABRA1
Etomidate: antagonist of GABRA1; drug s of GABRA1
BARBITURIC ACID: antagonist of GABRA1; drug s of GABRA1
methoxyflurane: antagonist of GABRA1; drug s of GABRA1
Mephobarbital: antagonist of GABRA1; drug s of GABRA1
CHEMBL13095: inhibitor of GABRA1
butalbital: antagonist of GABRA1; drug s of GABRA1
quazepam: antagonist of GABRA1; drug s of GABRA1
Clobazam: antagonist of GABRA1; drug s of GABRA1
Halazepam: antagonist of GABRA1; drug s of GABRA1
flumazenil: antagonist of GABRA1; drug s of GABRA1
6-Fluoroflavone: inhibitor of GABRA1
Hexobarbital: antagonist of GABRA1; drug s of GABRA1
RIPAZEPAM: inhibitor of GABRA1
Divaplon: inhibitor of GABRA1
prazepam: antagonist of GABRA1; drug s of GABRA1
metharbital: antagonist of GABRA1; drug s of GABRA1
Butethal: antagonist of GABRA1; drug s of GABRA1
methyprylon: antagonist of GABRA1; drug s of GABRA1
ethanol: antagonist of GABRA1; drug s of GABRA1
pentobarbital: antagonist of GABRA1; drug s of GABRA1
RWJ-16979: inhibitor of GABRA1
Norharman: inhibitor of GABRA1
PICROTOXIN: antagonist of GABRA1; drug s of GABRA1
TALBUTAL: antagonist of GABRA1; drug s of GABRA1
3-aminopropylphosphinic acid: inhibitor of GABRA1
ethchlorvynol: antagonist of GABRA1, GABRB2; drug s of GABRA1, GABRB2
CHEMBL267906: inhibitor of GABRA1, GABRB2, GABRG2
CHEMBL15093: inhibitor of GABRA1, GABRB2, GABRG2
GNF-PF-3645: inhibitor of GABRA1, GABRB2, GABRG2
CHEMBL269705: inhibitor of GABRA1, GABRB2, GABRG2
Gabazine: inhibitor of GABRA1, GABRB2, GABRG2
CHEMBL330116: inhibitor of GABRA1, GABRB2, GABRG2
